biological_process
Homo sapiens, Gene Ontology annotations

A biological process is the execution of a genetically-encoded biological module or program. It consists of all the steps required to achieve the specific biological objective of the module. A biological process is accomplished by a particular set of molecular functions carried out by specific gene products (or macromolecular complexes), often in a highly regulated manner and in a particular temporal sequence.

Identifier: GO:0008150
Synonyms: biological process; physiological process
Child terms with annotated genes: immune system process (1935); cellular process (15637); viral process (207); reproductive process (1180); multicellular organismal process (5253); developmental process (4568); growth (200); locomotion (313); homeostatic process (1305); pigmentation (84); biological process involved in interspecies interaction between organisms (1318); rhythmic process (173); response to stimulus (7635); localization (4311); biological process involved in intraspecies interaction between organisms (40); biological regulation (12743); detoxification (156)
Aspect: biological process
Further genes annotated only to more specific terms: 18637
Evidence codes: IEA electronic annotation; ND no data

Genes annotated directly (2):
- MIR105-1 (microRNA 105-1): involved in, IEA
- MIR105-2 (microRNA 105-2): involved in, IEA

Genes annotated directly: involved in, ND (100):
ZC3H12C, MPPED1, CRYBG1, AARSD1, C1orf50, GSTCD, NOXRED1, MIR518D, INE1, KCNQ1DN, KIAA0930, CTAGE1, RIG, FSD1L, HMGXB3, ZNF862, LINC00474, GAGE1, CYYR1, C8orf90, TMEM132C, ANKRD30B, IQCH, ASNSD1, MIR519C,
C19orf33, HRES1, SMIM44, SMIM24, GAGE4, PCNX2, FAM151A, ARL15, MYBPHL, TMEM116, TMEM276, LINC00470, TMEM143, TMEM125, ERMARD, ERVK-10, PIN1P1, DSCR10, PMS2P3, DEPDC7, MIR518C, TTC9B, ANKRD40, CYRIA, FAM215A,
VN1R1, MIR1825, SLC38A12, PRB1, C6orf163, MIR518F, RTL8C, CDKAL1, FBXW10B, SIPA1L2, C6orf62, UBR7, SAMD12, TMEM91, DSCR9, CCM2L, DIP2C, MUCL3, ADAM5, FIBIN, TMEM39B, KHNYN, DLEU7, SLC67A1-AS, SPATA9,
NOP9, GAS8-AS1, ERV3-1, ANKRD39, LRRC34, HHIPL1, NYNRIN, SLITRK2, GAGE7, TMEM132B, MIR518A1, KRABD3, CTAGE3P, C21orf140, CATR1, TOMM40L, DSCR4, PAPPA-AS1, MIR518E, SMIM46, CIMIP7, EPB41L3, VWA7, C11orf58, SH3TC1

Complexes and other annotated entities (2):
- Hsa-Mir-105-P1_pre stem-loop: involved in, IEA
- Hsa-Mir-105-P2_pre stem-loop: involved in, IEA
